Organism: Homo sapiens
Source: Enrichr library Virus-Host PPI P-HIPSTer 2020
Set type: human proteins that interact, or are predicted to interact, with a virus or viral protein
Resource: http://phipster.org/

Genes (28):
- EGFR (epidermal growth factor receptor)
- CTNNB1 (catenin beta 1)
- EP300 (EP300 lysine acetyltransferase)
- CHERP (calcium homeostasis endoplasmic reticulum protein)
- SRC (SRC proto-oncogene, non-receptor tyrosine kinase)
- H4C1 (H4 clustered histone 1)
- UBD (ubiquitin like modifier D)
- STAT1 (signal transducer and activator of transcription 1)
- YWHAZ (tyrosine 3-monooxygenase/tryptophan 5-monooxygenase activation protein zeta)
- YWHAB (tyrosine 3-monooxygenase/tryptophan 5-monooxygenase activation protein beta)
- H2BC21 (H2B clustered histone 21)
- ESR1 (estrogen receptor 1)
- YWHAE (tyrosine 3-monooxygenase/tryptophan 5-monooxygenase activation protein epsilon)
- YWHAH (tyrosine 3-monooxygenase/tryptophan 5-monooxygenase activation protein eta)
- CSNK2A1 (casein kinase 2 alpha 1)
- TUBA1C (tubulin alpha 1c)
- GRB2 (growth factor receptor bound protein 2)
- YWHAG (tyrosine 3-monooxygenase/tryptophan 5-monooxygenase activation protein gamma)
- YWHAQ (tyrosine 3-monooxygenase/tryptophan 5-monooxygenase activation protein theta)
- SFN (stratifin)
- FN1 (fibronectin 1)
- CDK2 (cyclin dependent kinase 2)
- TRIM28 (tripartite motif containing 28)
- NPM1 (nucleophosmin 1)
- BAG3 (BAG cochaperone 3)
- APP (amyloid beta precursor protein)
- UBC (ubiquitin C)
- HSP90AB1 (heat shock protein 90 alpha family class B member 1)

Gene set: Human adenovirus 12 early E2A DNA-binding protein
